Organism: Homo sapiens
Source: miEAA, miRTarBase mature

microRNAs (5):
hsa-miR-3124-3p hsa-miR-548u hsa-miR-7161-5p hsa-miR-8087 hsa-miR-92b-3p

microRNA set: TCP11L1
